RNA polymerase II CTD heptapeptide repeat S5 phosphatase activity
Sus scrofa, Gene Ontology annotations

Catalysis of the reaction: RNA polymerase II large subunit CTD heptapeptide repeat--phospho-L-serine (consensus YSPTSPS)(position 5) + H2O = RNA polymerase II large subunit + phosphate.

Identifier: GO:0180007
Synonyms: RNA polymerase II C-terminal domain S5 phosphatase activity
Parent terms: is a RNA polymerase II CTD heptapeptide repeat phosphatase activity
Aspect: molecular function
Evidence codes: IEA electronic annotation; ISS sequence or structural similarity

Genes annotated directly (1):
- PPP2CA (protein phosphatase 2 catalytic subunit alpha): enables, ISS; IEA
